Organism: Homo sapiens
Source: Harmonizome dataset CTD Gene-Chemical Interactions
Set type: chemical
Association: gene-chemical associations by manual literature curation
Measurement: association by literature curation

Genes (11):
ACHE AREG ERBB4 FURIN IL5RA MAPK1 MAPK3 NTS TAC1 TGFA TIMP2

Set: batimastat
Link: http://ctdbase.org/detail.go?type=chem&acc=C080985
